# protein localization to presynapse

Organism: Sus scrofa
Source: Gene Ontology annotations
Aspect: biological process
Evidence codes: IEA electronic annotation

A process in which a protein is transported to, or maintained in, a location within a presynapse.

Genes annotated directly (1):
- MECP2 (methyl-CpG binding protein 2): involved in, IEA

Further genes annotated to more specific terms (4):
DLG2, HSPB1, MAP1A, NETO1

Identifier: GO:1905383
Synonyms: protein localisation in presynapse; protein localisation to presynapse; protein localization in presynapse; recruitment of presynaptic proteins
Parent terms: is a protein localization to synapse
Child terms with annotated genes: anterograde axonal protein transport (4)
